morphine catabolic process
Canis lupus familiaris, Gene Ontology annotations

The chemical reactions and pathways resulting in the breakdown of morphine, 17-methyl-7,8-didehydro-4,5alpha-epoxymorphinan-3,6alpha-diol. Morphine is a highly potent opiate analgesic psychoactive drug obtained form the opium poppy, Papaver somniferum.

Identifier: GO:0071273
Synonyms: morphine breakdown; morphine catabolism; morphine degradation
Parent terms: is a morphine metabolic process; is a isoquinoline alkaloid catabolic process
Aspect: biological process
Evidence codes: IEA electronic annotation

Genes annotated directly (1):
- CES2 (carboxylesterase 2): involved in, IEA
